Gene set: Hemangiopericytoma
Species: Homo sapiens
Database: Enrichr library Rare Diseases AutoRIF Gene Lists
Set type: genes associated with a disease
Resource: https://amp.pharm.mssm.edu/geneshot/

Genes (103):
TOP2A, KIT, AGA, REN, MTOR, MGMT, SST, EWSR1, BAX, RELA, SRC, ERBB2, LMNA, SSX2, DDIT3, ALK, MYOD1, NAB2, EBP, CD34, MDM2, NTRK3, PTH, CD1A, NSF,
VWF, STAT6, PTEN, MEPE, GDA, BCR, IGFBP3, IGF2, GAN, HP, MBP, PAX3, IGF1R, CDK4, CD44, SS18, CD99, POLI, ETV6, SOX10, AFP, BRAF, C3, TERT, FUS,
CTNNB1, PALM, NTRK1, PAX8, C2, GFAP, SRI, TPM3, POLE, POR, ASL, IDE, PGF, STS, TP53, GRIA2, NF1, PCNA, MIB1, NMS, CDKN2A, CD68, APC, MKI67, MYC,
MVD, MAL, MARS1, FGF23, CDKN1A, ANG, NGFR, BCL2, EGFR, PDGFRB, KY, C6, RHO, CEACAM5, JUND, ACTA2, PGR, DMP1, POMC, PTS, EPCAM, FGF2, ACTB, VIM, BAD,
OSCAR, NF2, HBM
